HOXC9 (homeobox C9)
Homo sapiens, ChEA3, GTEx co-expression library

Content: the 300 genes whose expression follows the factor's most closely across GTEx samples

Co-expressed genes (300):
HOXC10, HOXC-AS1, HOXC-AS2, HOXC8, TBX15, HOXC6, HOXC-AS3, BRF2, EN1, TMEM11, OPTN, JSRP1, FHL3, RAPSN, SIX1, HOXA7, C15orf61, FEM1A, AIMP2, LBX1, LINC01956, MYOZ1, UTP11, RAD23A, RPUSD4,
STAC3, SIX4, CUL4A, MNAT1, NAA50, CACNG6, ABRAXAS2, NEDD4, OGFOD1, CACNG1, PYGM, CUL5, ADSL, KPNA3, TMOD4, RYR1, POPDC3, TRIM72, ANKRD23, CUTC, SCN4A, ASB12, DUSP13B, MAPK12, AP4E1,
SMTNL2, KLHL41, SYPL2, RRP15, TAF12-DT, TNNI2, KCNA7, CKM, TNNT1, ECPAS, ENO3, DUSP29, MYL1, CCDC43, PREP, RASA4B, MAFA, KLHL40, PRECSIT, TMEM233, LINC01372, TNNC2, PRKAG3, TRDN, IDI2,
USP13, PRKAR2A, EGLN1, KPNA1, DCAF6, RWDD2B, KEAP1, MRLN, ART1, JPH1, ALKBH8, MYL11, PROB1, CASQ1, PHKG1, ALKBH3, PSMC1, UBE3A, CHRNB1, CDNF, GEMIN5, PSMD7, ITIH6, USO1, PGM1,
COA7, HOXC5, EYA4, ATF1, PLAA, CACNA1S, RASA4, MYBPC2, DDX19A, TPM3, MYOT, TBX1, TMEM38A, TNNT3, MYBPC1, HJV, PHTF2, TRIM52-AS1, ANKRD39, PITX3, PSMD3, BOD1, ASB8, ZCCHC4, BCL2L13,
ATP2A1-AS1, TRIM32, CLTCL1, KLHL27, KANSL2, KCNJ11, PITPNA-AS1, GBE1, SETD7, SAMM50, UBR3, TNNI1, WDR70, UCP3, RNF123, IP6K3, LINGO4, KPNA4, PSMC2, CLIP1, CTDNEP1, EIF2B3, CHRNA10, RAD23B, MCPH1,
BIN1, ADSS1, HMGN3-AS1, CAV3, GTPBP8, MYOD1, NAA30, BTBD1, PLEKHF1, PGPEP1L, PDCD2L, HOXC4, RNFT1-DT, PCNT, PPP1R27, HECTD1, AMPD1, PSMA7, ATP2A1, HOXA10-AS, ENDOG, OSBPL11, NFE2L1, TMEM38B, CAND2,
KLHL30, USP39, MYPN, SNORA31B, E2F6, RAB12, TATDN1, COPS8, CYB5R1, MRPS18A, MYLK2, TSR1, UBFD1, ASB16, UBXN2A, TRIM54, LINC01996, SYNC, ZSCAN21, NLN, P2RX6, EIF3C, USP24, PHKA1, CHAF1B,
UBAC1, PSMB5, USP38, TTN, ASB2, COQ8A, FXR1, NAF1, ACTA1, OBSCN, PTPN14, MACROD1, PRRT3-AS1, HEXIM2, PPP3CC, BEST3, PPP6C, SMTNL1, SLC29A2, HOXA10, ABCF2, AKT1S1, YIPF7, PPP1R1A, PDAP1,
ZNF383, ARID5B, WWP1, MRPL9, RPL3L, CDKAL1, MYF5, LINC02541, POLR3GL, ZYG11B, RTN2, HOXC11, PRPF18, ANKRD28, PSMD11, HIF1AN, NT5C1A, FEZ2, CACNB1, PRSS56, TEAD4, MRPL14, SH3BGR, IQCH-AS1, NARS2,
EMC6, MIOS, CHMP1B, SLC7A6, CAPN3, SLN, RPP25L, LINC02308, KRR1, NSMCE2, MID2, PRKRA, PTCD2, CAP2, ZC3HC1, ABRAXAS1, CMYA5, LRRC47, SLC36A2, WBP4, PLCD4, MYO18A, YBX3, PCBD2, SRFBP1,
LMOD3, PCGF6, HYAL4, HOMER3-AS1, LACTB, PITX2, DHX29, MTLN, MED14OS, MYF6, PAX3, NEU3, PSMD8, POPDC1-AS1, APOOL, UBE3C, MIR1-1HG, EEA1, NEB, KLHL38, TXLNB, PSMD1, C10orf71, ASNSD1, RPAP1
